# GO0050810 regulation of steroid biosynthetic process

Organism: Homo sapiens
Source: miEAA, miRWalk GO mature

microRNAs (1):
hsa-miR-335-5p
